COV434
Homo sapiens, Harmonizome dataset CCLE Cell Line Gene Mutation Profiles

cell line derived from ovary (Cancer Cell Line Encyclopedia)

Set type: cell line
Association: gene-cell line associations by mutation of gene in cell line
Measurement: gene mutation by hybrid capture sequencing

Genes (65):
ADAM28 ADGRG4 AKAP12 ALPK2 ARID1A BMPR1A BRD2 CDK8 CEP43 CHD1 CHN1 CLK2 CLTCL1 COL3A1 COQ8A CREB3L2 CXCL12 CYB5R4 DNAH8 EIF4E EP300 EPHB2 ERN2 FLI1 FZD1
GRIA3 HDAC6 HNF1A HSPB8 ILK ITPR2 KLK7 LRP1 MAML3 MAP3K1 MAP3K14 MAP3K8 MAPKAPK3 MAPKBP1 MSH3 MYH9 MYLK NCAM1 NCOA3 NEK3 NPR1 NR1H2 PAX3 PDE4DIP PGGT1B
PIK3C2G PMS2 PRKCA PRKD3 PRKDC RPS6KL1 SHH STK25 STK31 STK32A TCF21 TNK1 TNN TRIM36 VEGFC
